# intermembrane sphingolipid transfer

Organism: Aspergillus nidulans FGSC A4
Source: Gene Ontology annotations
Aspect: biological process
Evidence codes: IEA electronic annotation

The transport of sphingolipids between membranes in which a sphingolipid molecule is transported through an aqueous phase from the outer leaflet of a donor membrane to the outer leaflet of an acceptor membrane. This process does not require metabolic energy and can be either spontaneous or mediated by lipid transfer proteins (LTPs).

Genes annotated directly (1):
- npc2: involved in, IEA

Identifier: GO:0120012
Parent terms: is a nitrogen compound transport; is a intermembrane lipid transfer
